Neofavolus alveolaris: curated Gene Ontology annotations
Source: UniProt-GOA
Evidence codes: IDA direct assay

defense response to Gram-positive bacterium (biological process, GO:0050830)
- P84760 (Alveolarin): involved in, IDA PMID:15165727
